PMC10243915-uxad037 Suppl Supplementary Table s1a.pdf-23-EPHA1 EPHA1
Homo sapiens, Enrichr library Rummagene kinases

Study: PMC10243915
Set type: gene sets mined from supplementary tables of open-access papers
Resource: https://rummagene.com/

Genes (29):
ACP2, APBA2, ARHGAP45, ARHGEF2, ATG4D, CAMK1G, CAMK2N1, CDK11A, CDK11B, CHEK1, COL4A4, ELAVL1, FAM53C, FBXO46, HADHA, IPO4, KMO, LYRM4, MIDN, NFKBIE, NMI, PLEKHA1, RIMS3, RUNX2, SDHAF2,
SLC30A1, USP25, WDR82, ZC3HAV1
